Adipose - Subcutaneous Male 20-29
Homo sapiens, Enrichr library GTEx Tissues V8 2023

Set type: genes expressed above or below average in a tissue or tissue sample
Resource: https://gtexportal.org/home/

Up-regulated or higher (100):
AFAP1L1 SRPX FABP4 ABHD15 DOCK11 NMT2 MGST1 MEST G0S2 PRKAR2B ARHGAP20 ACACB CIDEC AGTR1 AVPR2 AQP7 UVRAG CPM PLIN4 HEBP2 WNT11 FAM124B PPARG SIK2 RNF125
SYNE3 SMIM3 BNIP3L SRPX2 CD36 PEX11A ADIPOQ INHBB GPAM AKR1C2 LGALS12 BMP6 MOCS1 PDE3B ACVR1C ADRA2A TNMD CD300LG SCD LPL AGPAT2 PRRT4 GABRE TMEM132C PTGER3
CFD ACO1 PNPLA2 DTX1 GPD1 BTNL9 SLC19A3 RBP7 ACER2 KLB GPR146 TIE1 APOL6 GPIHBP1 ITIH5 CEBPA STAT5A ADH1B ANGPTL4 MEOX1 ORMDL3 FZD4 GALNT15 SEMA3G CIDEA
LIPE PEMT EBF3 FADS1 ZBED3 PLIN1 MYEOV ELMOD3 RETSAT ADAMTS5 AIFM2 CAT FAM89A ESYT1 FASN EIF4EBP2 C19orf12 S1PR1 TIMP4 LVRN PLXNA4 VKORC1L1 SPAAR ADGRL4 GHR
